Positive Regulation of Cell-Cell Adhesion Mediated by Cadherin (GO:2000049)
Homo sapiens, Enrichr library GO Biological Process 2026

Set type: genes annotated to a Gene Ontology biological process
Resource: http://www.geneontology.org/

Genes (9):
- ADAM19 (ADAM metallopeptidase domain 19)
- AFDN (afadin, adherens junction formation factor)
- DENND6A (DENN domain containing 6A)
- FOXA1 (forkhead box A1)
- FOXA2 (forkhead box A2)
- PTPRU (protein tyrosine phosphatase receptor type U)
- SERPINF2 (serpin family F member 2)
- SMAD7 (SMAD family member 7)
- TJP1 (tight junction protein 1)
